GO term: PAS complex
Species: Sus scrofa
Database: Gene Ontology annotations
Description: A phosphatidylinositol kinase complex that contains a phosphatidylinositol-3-phosphate 5-kinase subunit (Fab1p in yeast; PIKFYVE in mammals), a kinase activator, and a phosphatase, and may also contain additional proteins; it is involved in regulating the synthesis and turnover of phosphatidylinositol 3,5-bisphosphate. In mammals the complex is composed of PIKFYVE, FIG4 and VAC14. In yeast it is composed of Atg18p, Fig4p, Fab1p, Vac14p and Vac7p.
Identifier: GO:0070772
Parent terms: is a transferase complex, transferring phosphorus-containing groups; is a membrane protein complex; part of vacuolar membrane
Aspect: cellular component
Evidence codes: IBA biological aspect of ancestor; IEA electronic annotation

Genes annotated directly (3):
- I3LAC4: part of, IEA
- PIKFYVE (phosphoinositide kinase, FYVE-type zinc finger containing): part of, IEA
- VAC14 (VAC14 component of PIKFYVE complex): part of, IEA; IBA
